TFIIH-class transcription factor complex binding
Bos taurus, Gene Ontology annotations

Binding to a general RNA polymerase II transcription factor belonging to the TFIIH complex, one of the factors involved in formation of the preinitiation complex (PIC) by RNA polymerase II.

Identifier: GO:0001097
Synonyms: TFIIH-class transcription factor binding
Parent terms: is a RNA polymerase II general transcription initiation factor binding
Aspect: molecular function
Evidence codes: IBA biological aspect of ancestor; IEA electronic annotation

Genes annotated directly (2):
- GTF2E2 (general transcription factor IIE subunit 2): contributes to, IBA
- TAF7 (TATA-box binding protein associated factor 7): enables, IEA
